# RP11-488C13.6

Organism: Homo sapiens
Source: miEAA, NPInter mature

microRNAs (21):
hsa-miR-106a-3p, hsa-miR-130a-3p, hsa-miR-130b-3p, hsa-miR-138-2-3p, hsa-miR-152-3p, hsa-miR-301a-3p, hsa-miR-301b-3p, hsa-miR-3167, hsa-miR-335-3p, hsa-miR-34a-3p, hsa-miR-34c-5p, hsa-miR-3666, hsa-miR-372-3p, hsa-miR-376c-3p, hsa-miR-409-5p, hsa-miR-4295, hsa-miR-449a, hsa-miR-449b-3p, hsa-miR-454-3p, hsa-miR-7-2-3p, hsa-miR-876-5p
